# testis (part 8 of 12)

Organism: Mus musculus
Source: Alliance of Genome Resources curated wild-type expression
Aspect: anatomical structure

Genes expressed here, continued:
- Pawr: (TS28, knock-in reporter) PMID:24194600
- Hsd17b1: (TS25, RT-PCR) PMID:8630080; (TS20, RT-PCR) PMID:32274496; 11 more
- Tprn: (TS28, knock-in reporter) PMID:24194600
- Mir449c: (TS28, RT-PCR) PMID:24982181
- Zscan22: (TS23, RNA in situ)
- Mir31: (TS28, RT-PCR) PMID:17597072
- Sod1 (superoxide dismutase 1, soluble): (TS22, RNA in situ) PMID:12466854; (TS28, RT-PCR) PMID:12466854
- Efemp1: (TS28, knock-in reporter) PMID:24194600
- Cdh3: (TS23, RT-PCR) PMID:8879495; (TS21, immunohistochemistry) PMID:8955792; 4 more
- Dyrk3: (TS28, northern) PMID:11159515
- Nelfa: (TS28, northern) PMID:10409432; (TS23, RNA in situ)
- Grin2a: (TS28, RT-PCR)
- Zfp354c: (TS23, RNA in situ)
- Rad18 (RAD18 E3 ubiquitin protein ligase): (TS23, RNA in situ)
- Crip1: (TS28, RT-PCR); (TS23, RNA in situ)
- Mrps12: (TS28, RT-PCR) PMID:32987154
- Itgb2: (TS28, RT-PCR)
- Ptpro: (TS28, RT-PCR); (TS23, RNA in situ) PMID:21267068
- 1700028K03Rik: (TS28, western) PMID:30949703; (TS28, RT-PCR) PMID:30949703; 1 more
- Fiz1: (TS23, RNA in situ) PMID:21267068; (TS23, RNA in situ)
- Wnt10b: (TS28, knock-in reporter) PMID:24194600; (TS28, northern) PMID:8875992
- Frat1: (TS28, knock-in reporter) PMID:10534617; (TS28, northern) PMID:9034327; 1 more
- Fgf17: (TS23, RNA in situ)
- Rtl6: (TS27, RT-PCR) PMID:36162816; (TS28, RT-PCR) PMID:15716091; 1 more
- Elof1: (TS28, knock-in reporter) PMID:24194600
- Tead1: (TS23, RNA in situ); (TS28, northern) PMID:9169843
- Tnp1: (TS28, RT-PCR) PMID:16024815; (TS28, RT-PCR) PMID:26248850
- H2bc4: (TS28, RT-PCR) PMID:12466854
- Ferd3l: (TS23, RNA in situ)
- Catsper3: (TS28, knock-in reporter) PMID:24194600
- Mir182: (TS21, RT-PCR) PMID:23946534
- Sphk2: (TS23, RNA in situ); (TS28, northern) PMID:10751414
- Tex55 (testis expressed 55): (TS28, immunohistochemistry) PMID:33458765; (TS28, RT-PCR) PMID:33458765
- Tiam1: (TS28, RT-PCR) PMID:12466854
- Ptdss2: (TS28, northern) PMID:12361952
- Slc35a1: (TS28, northern) PMID:10578063
- Zbtb35: (TS28, RT-PCR) PMID:12163020; (TS23, RNA in situ)
- Inpp5e: (TS28, knock-in reporter) PMID:24194600
- Gimap6: (TS28, knock-in reporter) PMID:24194600
- Zfp414: (TS28, RT-PCR) PMID:15112104
- Zfp281: (TS28, RT-PCR) PMID:31455666
- Dicer1: (TS28, northern) PMID:11889553; (TS28, northern) PMID:15613470; 2 more
- Gdf9: (TS28, RT-PCR) PMID:19505950
- Mtch2: (TS28, knock-in reporter) PMID:24194600; (TS20, RNA in situ); 1 more
- Thsd7a: (TS28, knock-in reporter) PMID:24194600
- Epb41l4b (erythrocyte membrane protein band 4.1 like 4b): (TS28, knock-in reporter) PMID:24194600
- Jazf1: (TS28, knock-in reporter) PMID:24194600
- Prm1: (TS28, RT-PCR) PMID:16024815; (TS28, RT-PCR) PMID:9384609; 3 more
- Smad7: (TS23, RNA in situ)
- Gtf2h4: (TS23, RNA in situ)
- Alk: (TS23, RNA in situ); (TS23, immunohistochemistry) PMID:16458083; 1 more
- Tmprss3: (TS22, RNA in situ) PMID:12466854; (TS28, RT-PCR) PMID:12393794
- Zfp937: (TS23, RNA in situ)
- Hdac10: (TS28, northern) PMID:11677242; (TS28, knock-in reporter) PMID:24194600
- Ndufa11: (TS21, RNA in situ); (TS21, RNA in situ) PMID:19334288
- Kidins220: (TS28, RT-PCR) PMID:26083449
- Ascl2 (achaete-scute family bHLH transcription factor 2): (TS22, RT-PCR) PMID:20168089
- Pdzrn3: (TS23, RNA in situ)
- Clcn2: (TS23, RNA in situ) PMID:21267068
- Palld: (TS28, RT-PCR) PMID:18924229; (TS28, western) PMID:18924229
- Ltb: (TS28, northern) PMID:7846035
- Ush1g: (TS28, RT-PCR) PMID:12588793; (TS28, RT-PCR) PMID:15461667
- Ndst2: (TS28, RT-PCR) PMID:11087757
- Srgap1: (TS28, northern) PMID:11672528
- B130002B16Rik: (TS28, RT-PCR) PMID:23515577
- Rfx1 (regulatory factor X, 1 (influences HLA class II expression)): (TS23, RT-PCR) PMID:27228460; (TS28, western) PMID:27228460
- Fzd1: (TS28, RT-PCR); (TS28, knock-in reporter)
- Trmt1l: (TS28, northern) PMID:17198746; (TS28, RT-PCR) PMID:17198746
- Dnhd1: (TS28, knock-in reporter) PMID:24194600
- Mrpl22 (mitochondrial ribosomal protein L22): (TS28, RT-PCR) PMID:32376682; (TS28, RT-PCR) PMID:32987154; 1 more
- Impact: (TS28, northern) PMID:9256468
- Dmrtc2: (TS20, RT-PCR) PMID:12609607; (TS23, RNA in situ) PMID:12609607; 10 more
- Calcr: (TS28, RT-PCR) PMID:9886862
- Mir3099: (TS28, RT-PCR) PMID:21466694
- A1cf: (TS28, knock-in reporter) PMID:24194600
- Capn8: (TS28, knock-in reporter) PMID:24194600
- Fem1b: (TS28, northern) PMID:9828124
- Ccnyl1: (TS28, western) PMID:27203244
- Ndst3 (N-deacetylase/N-sulfotransferase (heparan glucosaminyl) 3): (TS28, RT-PCR) PMID:11087757
- D11Pas42: (TS28, RT-PCR) PMID:12383505
- Fscn1: (TS28, knock-in reporter) PMID:24194600; (TS28, RT-PCR) PMID:19343791
- Adgre4: (TS28, knock-in reporter) PMID:24194600
- Hoxd11: (TS23, RNA in situ)
- Nectin2: (TS23, RNA in situ)
- Smad5: (TS23, RNA in situ); (TS28, northern) PMID:9076683; 1 more
- Cd7: (TS28, RT-PCR)
- Pou6f2: (TS23, RNA in situ)
- Ntan1: (TS28, RT-PCR); (TS28, northern) PMID:10805755
- Epb41l1: (TS28, knock-in reporter) PMID:24194600
- Zfp212: (TS23, RNA in situ)
- Dll1: (TS28, RT-PCR) PMID:24982181
- Drd1: (TS28, RT-PCR)
- Lats2: (TS28, knock-in reporter); (TS28, RT-PCR)
- Cdh6: (TS23, RT-PCR) PMID:8879495; (TS28, RT-PCR) PMID:8879495; 1 more
- Adarb2 (adenosine deaminase, RNA-specific, B2): (TS28, RT-PCR) PMID:23571754
- Ccdc182: (TS23, RT-PCR) PMID:19301398; (TS20, RNA in situ); 4 more
- H2-Q: (TS26, northern) PMID:12051830; (TS28, northern) PMID:12051830
- Melk: (TS28, RT-PCR) PMID:10417823; (TS23, RNA in situ) PMID:21267068
- Gprc5c: (TS28, northern) PMID:15677768
- Cd300a: (TS28, knock-in reporter) PMID:24194600
- Plk4: (TS28, RT-PCR)
- Mrpl54: (TS28, RT-PCR) PMID:32987154
- Hdgf: (TS23, RNA in situ)
- Atxn1: (TS23, RNA in situ)
- Hnrnpa2b1: (TS28, western) PMID:28077597; (TS28, RT-PCR) PMID:28077597
- Mllt6: (TS24, knock-in reporter) PMID:21170927; (TS28, RT-PCR) PMID:21170927
- Snd1: (TS28, RT-PCR) PMID:23571754
- Ptma: (TS28, knock-in reporter) PMID:24194600
- Pla2g4b: (TS28, knock-in reporter) PMID:24194600
- Pkd2l2: (TS28, RT-PCR); (TS28, knock-in reporter) PMID:24194600
- Mtfr1: (TS28, RT-PCR) PMID:20568109
- 1700003F12Rik: (TS28, knock-in reporter) PMID:24194600
- Chic2: (TS28, knock-in reporter) PMID:24194600
- D11Pas76: (TS28, RT-PCR) PMID:12383505
- Atp6v0e2: (TS23, RNA in situ)
- Asf1b: (TS23, RNA in situ)
- Snapin: (TS28, knock-in reporter) PMID:24194600
- Mrpl10 (mitochondrial ribosomal protein L10): (TS28, RT-PCR) PMID:32987154
- Mpp3 (membrane protein, palmitoylated 3 (MAGUK p55 subfamily member 3)): (TS23, RNA in situ) PMID:21267068; (TS28, knock-in reporter) PMID:24194600
- Ffar1: (TS28, knock-in reporter) PMID:24194600
- Ifitm5: (TS28, RT-PCR) PMID:18505827
- Mepce: (TS28, knock-in reporter) PMID:24194600
- Rab6b: (TS28, western) PMID:20360680
- Scube1: (TS23, RNA in situ)
- Elovl6: (TS20, RNA in situ)
- Grik3: (TS21, RT-PCR) PMID:22844512; (TS20, RT-PCR) PMID:22844512
- Poli: (TS28, knock-in reporter) PMID:24194600
- Atxn7: (TS28, western) PMID:12039035; (TS28, northern) PMID:12039035; 1 more
- Wasf2: (TS28, RT-PCR) PMID:12856283
- Mir351: (TS21, RT-PCR) PMID:20933514; (TS28, RT-PCR) PMID:20933514
- Mmp24: (TS28, RT-PCR) PMID:10085137
- Eml2: (TS28, knock-in reporter) PMID:24194600
- Gmfg: (TS28, northern) PMID:16873721
- Itgae (integrin alpha E, epithelial-associated): (TS28, knock-in reporter) PMID:24194600
- Lars2: (TS22, RT-PCR) PMID:41255714; (TS20, RT-PCR) PMID:41255714
- Rnf11: (TS28, RT-PCR) PMID:21574244; (TS23, RNA in situ); 1 more
- Cpq: (TS23, RNA in situ)
- Tex19.2: (TS24, RT-PCR) PMID:18096721; (TS27, RT-PCR) PMID:18096721; 4 more
- Matk: (TS28, RNase protection) PMID:8197166
- Dnd1: (TS21, western) PMID:17291453; (TS23, western) PMID:32339196; 7 more
- Axin2: (TS20, RT-PCR) PMID:21654186; (TS28, RT-PCR) PMID:24982181; 1 more
- Gsto1: (TS23, RNA in situ)
- Tfb2m: (TS28, RT-PCR)
- Slc38a5: (TS21, RT-PCR) PMID:32274496; (TS20, RT-PCR) PMID:32274496; 6 more
- Chrac1: (TS28, knock-in reporter) PMID:24194600
- Trappc10: (TS28, RT-PCR) PMID:12466854
- Ifi27 (interferon, alpha-inducible protein 27): (TS23, RNA in situ) PMID:21267068
- Hoxb4: (TS28, northern) PMID:2463210
- Cnot1: (TS28, western) PMID:21741365
- Catsper1au: (TS28, RT-PCR) PMID:29042633; (TS28, northern) PMID:29042633; 1 more
- Ppm1b: (TS28, western) PMID:17499977
- Rbm5: (TS28, RT-PCR) PMID:29176597
- Phc3 (polyhomeotic 3): (TS28, knock-in reporter) PMID:24194600
- Mfsd2a: (TS28, knock-in reporter) PMID:24194600
- Cpne5: (TS28, knock-in reporter) PMID:24194600
- Dmc1: (TS25, RT-PCR) PMID:25142465; (TS28, western) PMID:8602360; 16 more
- Srrt (serrate RNA effector molecule homolog (Arabidopsis)): (TS28, northern) PMID:18086880; (TS28, RT-PCR) PMID:18086880
- Fam209: (TS28, knock-in reporter) PMID:24194600
- Dmrt3: (TS27, RT-PCR) PMID:33707608; (TS28, RT-PCR) PMID:12609607; 5 more
- Rabgef1: (TS23, RNA in situ)
- C1qtnf5: (TS28, RT-PCR) PMID:17122142; (TS28, knock-in reporter) PMID:24194600
- Agbl3 (ATP/GTP binding protein-like 3): (TS28, RT-PCR) PMID:16952463
- Trpc3: (TS21, immunohistochemistry) PMID:38425503; (TS22, immunohistochemistry) PMID:38425503; 3 more
- Trim35: (TS21, RNA in situ); (TS23, RNA in situ)
- Tnfsf11: (TS23, RNA in situ)
- Cd46 (CD46 antigen, complement regulatory protein): (TS28, RT-PCR) PMID:14670299; (TS28, northern) PMID:14670299
- Trim34a: (TS23, RNA in situ)
- Rabggtb: (TS28, northern) PMID:7544156
- Ppp1r9b (protein phosphatase 1, regulatory subunit 9B): (TS28, knock-in reporter) PMID:24194600
- Mta1: (TS23, RNA in situ)
- Ackr1: (TS28, northern) PMID:10520743
- Cnot6l (CCR4-NOT transcription complex, subunit 6-like): (TS28, RT-PCR) PMID:30478191; (TS28, western) PMID:21741365; 1 more
- Wwox: (TS28, immunohistochemistry) PMID:17360458; (TS28, western) PMID:17360458
- Timm9 (translocase of inner mitochondrial membrane 9): (TS23, RNA in situ)
- Tmem158: (TS28, RT-PCR) PMID:16964279
- Obox1: (TS23, RNA in situ)
- Gprc6a: (TS28, RT-PCR) PMID:28851741; (TS28, RT-PCR) PMID:15816861
- Ncoa2 (nuclear receptor coactivator 2): (TS28, RT-PCR) PMID:19043588; (TS28, northern) PMID:19043588
- Srd5a1: (TS24, RT-PCR) PMID:24105479; (TS23, RT-PCR) PMID:24105479; 3 more
- Plpp6: (TS28, knock-in reporter) PMID:24194600
- Hat1: (TS23, RNA in situ) PMID:21267068
- Prpf38b: (TS28, knock-in reporter) PMID:24194600
- Dnajc28: (TS28, knock-in reporter) PMID:24194600
- Pde11a: (TS28, RT-PCR) PMID:33127481; (TS28, western) PMID:33127481
- Sned1: (TS28, northern) PMID:15162516
- Notch4: (TS28, RT-PCR)
- Zfp746: (TS23, RNA in situ)
- Nfia: (TS21, RNA in situ); (TS28, northern) PMID:9056636; 1 more
- Ms4a6b (membrane-spanning 4-domains, subfamily A, member 6B): (TS21, RNA in situ)
- Boc: (TS23, RNA in situ); (TS25, RNA in situ) PMID:11891987; 1 more
- Washc5: (TS23, RNA in situ) PMID:21267068
- Krt74: (TS28, knock-in reporter) PMID:24194600
- Pcdh19: (TS20, RNA in situ)
- Mynn: (TS21, RNA in situ); (TS21, RNA in situ) PMID:19334288; 1 more
- Skint7: (TS28, RT-PCR) PMID:18408721
- Cspp1: (TS28, RT-PCR) PMID:17431699
- Dlg1: (TS28, northern) PMID:18618587
- Arrdc2: (TS28, knock-in reporter) PMID:24194600
- Slc67a1 (solute carrier family 67 member 1): (TS28, northern) PMID:9499412
- Zdhhc1: (TS23, RNA in situ)
- Eif3e: (TS28, western) PMID:30087825; (TS28, northern) PMID:7853537; 1 more
- Mcm9: (TS28, RT-PCR) PMID:21987787
- Map1lc3b: (TS28, RT-PCR) PMID:31059511
- Oas1d: (TS27, RT-PCR) PMID:17567914
- Sil1: (TS23, RNA in situ) PMID:21267068
- Sim2: (TS28, RT-PCR) PMID:8661115
- Unc13b: (TS28, knock-in reporter) PMID:24194600
- Faim2: (TS28, RT-PCR)
- Ptger2: (TS28, RT-PCR)
- Sp2: (TS23, RNA in situ)
- Ksr1: (TS28, RT-PCR) PMID:12133899; (TS28, western) PMID:12133899
- Exosc9: (TS28, RT-PCR) PMID:37940010
- Foxj1: (TS28, northern) PMID:10873152; (TS28, western) PMID:10873152; 5 more
- Tox4: (TS28, knock-in reporter) PMID:24194600
- Ptger3: (TS28, RT-PCR)
- Fbxo15: (TS28, northern) PMID:12787504
- Hus1 (HUS1 checkpoint clamp component): (TS28, northern) PMID:10395797
- Oprl1: (TS28, RT-PCR)
- Tac2: (TS28, RT-PCR)
- Clock: (TS23, RNA in situ)
- Stx16: (TS28, knock-in reporter) PMID:24194600
- Sfrp1: (TS23, RNA in situ)
- Msx1: (TS28, knock-in reporter) PMID:24194600
- Stim2: (TS28, knock-in reporter) PMID:24194600
- Dock4: (TS20, RT-PCR) PMID:19864314; (TS21, RT-PCR) PMID:19864314
- Arglu1: (TS28, RT-PCR) PMID:30698747
- Nme6: (TS28, knock-in reporter) PMID:24194600
- Scg3: (TS28, RT-PCR)
- Sgcb: (TS20, RNA in situ)
- Foxa3: (TS23, RNA in situ); (TS28, RNase protection) PMID:8034310
- Gsdmc4: (TS21, RNA in situ); (TS21, RNA in situ) PMID:19334288
- Dusp22 (dual specificity phosphatase 22): (TS28, northern) PMID:12138158
- St8sia1: (TS28, RT-PCR) PMID:10381338
- Gh: (TS28, RT-PCR)
- Spmap2l: (TS28, knock-in reporter) PMID:24194600
- Rdh1: (TS28, northern) PMID:11562362
- Drp2: (TS28, RT-PCR)
- Dscam: (TS28, RT-PCR) PMID:12466854
- Nr5a2: (TS28, RNA in situ) PMID:16003771; (TS28, RT-PCR) PMID:16500646; 2 more
- Retreg1: (TS28, northern) PMID:19838196
- Jph2: (TS28, northern) PMID:10949023
- Tesmin: (TS28, RNA in situ) PMID:14648882; (TS24, RT-PCR) PMID:14648882; 5 more
- Trim28: (TS28, northern) PMID:8986806
- Sez6: (TS28, RT-PCR) PMID:9073173; (TS28, northern) PMID:9073173
- Abtb1 (ankyrin repeat and BTB domain containing 1): (TS23, RNA in situ)
- Ackr3: (TS28, northern) PMID:16940167
- Pdgfrb: (TS28, knock-in reporter) PMID:24194600
- Jakmip2: (TS21, RT-PCR) PMID:32274496; (TS23, RT-PCR) PMID:32274496; 2 more
- Prmt3: (TS28, RT-PCR) PMID:19362146
- Col9a3: (TS23, RT-PCR) PMID:32274496; (TS21, RT-PCR) PMID:15533830; 8 more
- Ddit4: (TS20, RT-PCR) PMID:22797524; (TS28, RT-PCR) PMID:22797524
- Mxi1: (TS23, RNA in situ)
- Enox1: (TS28, knock-in reporter) PMID:24194600
- Dnajc30: (TS28, knock-in reporter) PMID:24194600
- Cul9: (TS28, western) PMID:21487039
- Smim8: (TS28, knock-in reporter) PMID:24194600
- Ssb (small RNA binding exonuclease protection factor La): (TS28, northern) PMID:16449655
- Ly6e: (TS28, RT-PCR) PMID:28679758
- Igh-V7183: (TS28, RT-PCR)
- Mafk: (TS23, RNA in situ)
- Mageb3: (TS26, RT-PCR); (TS28, RT-PCR) PMID:7590750; 2 more
- 1700024G13Rik: (TS28, RT-PCR) PMID:27914912
- Zfy2: (TS20, immunohistochemistry) PMID:1449792; (TS28, northern) PMID:2493989; 7 more
- Lrat (lecithin-retinol acyltransferase (phosphatidylcholine-retinol-O-acyltransferase)): (TS28, knock-in reporter) PMID:24194600
- Etv2: (TS23, RNA in situ); (TS28, northern) PMID:1340465; 3 more
- Gcdh: (TS28, knock-in reporter) PMID:24194600; (TS28, RT-PCR)
- Ercc1: (TS28, western) PMID:20407824; (TS28, northern) PMID:20407824
- Chp2: (TS28, knock-in reporter) PMID:24194600
- Myh11: (TS28, RNA in situ); (TS28, RT-PCR); 1 more
- D11Pas14: (TS28, RT-PCR) PMID:12383505
- Stra6l: (TS28, knock-in reporter) PMID:24194600
- Hbb-bh2: (TS28, knock-in reporter) PMID:24194600
- Ddx54: (TS28, knock-in reporter) PMID:24194600
- Dnajc24: (TS28, northern) PMID:11595173
- Zfp467: (TS23, RNA in situ)
- Bhlhe41 (basic helix-loop-helix family, member e41): (TS28, western) PMID:30988352
- Pparg: (TS28, RT-PCR) PMID:23840343; (TS28, knock-in reporter) PMID:24194600
- Cd40: (TS28, RT-PCR); (TS28, knock-in reporter) PMID:24194600
- Fth1: (TS28, knock-in reporter) PMID:24194600
- Htra4: (TS28, knock-in reporter) PMID:24194600; (TS28, RT-PCR) PMID:26353049
- Orc2: (TS28, northern) PMID:8808289
- Acvr2b: (TS28, northern) PMID:7748787
- Oas1g: (TS28, knock-in reporter) PMID:24194600
- Gabarapl2: (TS28, knock-in reporter) PMID:24194600
- Vegfc (vascular endothelial growth factor C): (TS23, RNA in situ); (TS28, northern) PMID:9012504
- Mapk11: (TS28, knock-in reporter) PMID:24194600
- Mrps15 (mitochondrial ribosomal protein S15): (TS28, RT-PCR) PMID:32987154
- Ogfod3: (TS28, knock-in reporter) PMID:24194600
- Plagl2: (TS23, RNA in situ); (TS22, RT-PCR) PMID:15585652
- Syt13: (TS28, RT-PCR) PMID:11171101
- Myo7a: (TS24, immunohistochemistry) PMID:9278160; (TS22, RNA in situ) PMID:9278160; 10 more
- Unc45a: (TS28, knock-in reporter) PMID:24194600
- Cacng7: (TS23, RNA in situ)
- Mrps28: (TS28, RT-PCR) PMID:32987154
- Prnp: (TS28, RNA in situ); (TS24, RT-PCR) PMID:21483752; 2 more
- Ankfy1: (TS23, RNA in situ); (TS27, northern) PMID:10092534; 2 more
- Piwil2: (TS26, RT-PCR) PMID:30951587; (TS26, RT-PCR) PMID:11578866; 18 more
- Hsd17b11: (TS28, knock-in reporter) PMID:24194600
- Mocs2: (TS28, western) PMID:27138983; (TS28, RT-PCR) PMID:27138983
- Dbnl: (TS28, northern) PMID:10637315
- Drc8: (TS28, knock-in reporter) PMID:24194600
- Pmepa1: (TS28, knock-in reporter) PMID:24194600
- Triqk: (TS28, RT-PCR) PMID:18828657
- Tbx6: (TS23, RNA in situ)
- Map2k6: (TS28, RT-PCR)
- Eppin: (TS28, northern) PMID:12909348; (TS28, western) PMID:12909348; 1 more
- Cracd: (TS28, RNA in situ) PMID:31234534; (TS28, RT-PCR) PMID:31234534
- Sumo1: (TS28, knock-in reporter) PMID:24194600
- Wdr46: (TS28, RT-PCR) PMID:15112104
- Ebf3: (TS28, RT-PCR) PMID:24786561
- F2 (coagulation factor II): (TS28, knock-in reporter) PMID:24194600; (TS28, RT-PCR) PMID:15265030
- Frzb: (TS23, RNA in situ) PMID:21267068; (TS28, RT-PCR); 1 more
- Zfp367: (TS28, RT-PCR) PMID:15344908
- Nat1: (TS28, knock-in reporter) PMID:24194600
- Skint3: (TS28, RT-PCR) PMID:18408721
- Pdpk1: (TS28, western) PMID:10075713; (TS28, northern) PMID:10075713
- Nr2f2: (TS21, RNA in situ) PMID:19334288; (TS21, RNA in situ); 3 more
- Kctd14: (TS23, RNA in situ) PMID:21267068
- Cct8: (TS22, RNA in situ) PMID:12466854; (TS28, RT-PCR) PMID:12466854
- Clk4: (TS28, northern) PMID:9307018
- Prcc (papillary renal cell carcinoma (translocation-associated)): (TS28, northern) PMID:11435707
- Rbpj: (TS23, RNA in situ)
- Cct6b: (TS28, RT-PCR) PMID:12383505
- Cfap161: (TS28, western) PMID:34172766; (TS28, RT-PCR) PMID:34172766
- Rnf32: (TS23, RNA in situ)
- Gnpnat1: (TS28, northern) PMID:10777580
- Coro1c (coronin, actin binding protein 1C): (TS28, northern) PMID:9778037
- Scarb1: (TS28, RT-PCR) PMID:15265030; (TS22, RT-PCR) PMID:15533830; 6 more
- Hyal3: (TS28, knock-in reporter) PMID:24194600
- Sptssb: (TS28, knock-in reporter) PMID:24194600
- Brme1: (TS28, RT-PCR) PMID:33250349; (TS28, RT-PCR) PMID:32460033; 2 more
- Ltbp1: (TS21, RNA in situ); (TS23, RNA in situ); 2 more
- Hecw1: (TS28, knock-in reporter) PMID:24194600
- Sobp: (TS28, RT-PCR) PMID:18579736
- Ppp1r3c: (TS21, RNA in situ)
- Ssh2: (TS22, RNA in situ) PMID:14531860; (TS28, northern) PMID:14531860
- Rfx5: (TS23, RNA in situ)
- Ptger1: (TS28, RT-PCR)
- Tsg101: (TS28, RT-PCR)
- Bag3 (BCL2-associated athanogene 3): (TS28, knock-in reporter) PMID:24194600
- Pex5: (TS23, RNA in situ)
- Cacng4: (TS28, RT-PCR)
- Cyb5d2: (TS28, RT-PCR) PMID:19968755; (TS28, knock-in reporter) PMID:24194600
- Cbl: (TS23, RNA in situ)
- Papln: (TS28, knock-in reporter) PMID:24194600
- Mok (MOK protein kinase): (TS28, RNA in situ); (TS28, northern)
- Sds: (TS28, RT-PCR) PMID:15757516
- Rccd1: (TS28, knock-in reporter) PMID:24194600
- Cracdl: (TS28, RT-PCR) PMID:31234534
- Cacna2d2: (TS23, RNA in situ)
- Fzd10: (TS28, RT-PCR)
- Nxn: (TS28, knock-in reporter) PMID:24194600; (TS28, northern) PMID:9119370
- Arvcf: (TS28, RT-PCR) PMID:14614146
- Lamb1: (TS20, RNA in situ); (TS20, RNA in situ) PMID:19334288
- Zdbf2 (zinc finger, DBF-type containing 2): (TS24, RT-PCR) PMID:24589776; (TS28, RT-PCR) PMID:24589776; 4 more
- Serpina3a: (TS23, RT-PCR) PMID:32274496; (TS21, RT-PCR) PMID:32274496; 2 more
- Lrfn3: (TS28, knock-in reporter) PMID:24194600; (TS28, northern) PMID:16828986
- Scube2: (TS28, northern) PMID:11287194
- Mecp2: (TS28, northern) PMID:11809720
- Palb2: (TS28, knock-in reporter) PMID:24194600
- Klhdc2: (TS28, knock-in reporter) PMID:24194600
- St8sia2: (TS22, RT-PCR) PMID:32274496; (TS20, RT-PCR) PMID:32274496; 5 more
- Havcr2: (TS28, knock-in reporter) PMID:24194600
- Bin1: (TS28, northern) PMID:8782822
- Zfp536: (TS28, northern) PMID:19398580; (TS28, knock-in reporter) PMID:24194600
- Wnt9b: (TS28, RT-PCR) PMID:11786923; (TS28, northern) PMID:12573259
- Pkn3: (TS28, knock-in reporter) PMID:24194600
- Sycp1: (TS26, RT-PCR) PMID:8842733; (TS23, RT-PCR) PMID:20339383; 12 more
- Klk14: (TS28, knock-in reporter) PMID:24194600
- Cyp2ab1: (TS28, knock-in reporter) PMID:24194600
- Ptcd3: (TS28, knock-in reporter) PMID:24194600
- Papss2: (TS20, RNA in situ)
- Dixdc1: (TS28, western) PMID:15857680; (TS28, western) PMID:18629627; 2 more
- Mageb18: (TS22, RT-PCR); (TS28, RT-PCR); 1 more
- Zkscan1: (TS23, RNA in situ)
- Cdh5: (TS20, immunohistochemistry) PMID:19334288
- Srebf1: (TS23, RNA in situ)
- Arf6: (TS28, western) PMID:21069828; (TS26, western) PMID:21069828; 2 more
- Erg: (TS23, RNA in situ); (TS28, RT-PCR) PMID:12466854
- Dgkq: (TS28, knock-in reporter) PMID:24194600
- Rnf213: (TS23, RNA in situ) PMID:21267068
- Rasa1: (TS28, knock-in reporter) PMID:24194600
- Morc2b: (TS28, RT-PCR) PMID:29329290; (TS28, RT-PCR) PMID:16292313; 1 more
- A630001G21Rik: (TS23, RNA in situ)
- Mpnd: (TS23, RNA in situ)
- Rnf114: (TS23, RNA in situ)
- Nfkb1: (TS23, RNA in situ)
- Trpc2: (TS20, RNA in situ)
- Cobll1 (Cobl-like 1): (TS23, RNA in situ) PMID:21267068
- Gskip: (TS28, western) PMID:26582204
- Tspan3: (TS26, northern) PMID:12051830; (TS28, northern) PMID:12051830
- Igf2bp2: (TS28, western) PMID:21576258; (TS20, immunohistochemistry) PMID:16049158; 3 more
- Zbtb21: (TS23, RNA in situ)
- Smarcal1: (TS23, RNA in situ)
- Klf2: (TS28, northern) PMID:7565748
- 4930563E22Rik: (TS28, knock-in reporter) PMID:24194600
- Ptbp1: (TS28, northern) PMID:11231079
- Msr1: (TS28, RT-PCR)
- Fastk: (TS28, knock-in reporter) PMID:24194600
- Wdr5 (WD repeat domain 5): (TS28, northern) PMID:11551928
- Cdkn2d (cyclin dependent kinase inhibitor 2D): (TS28, northern) PMID:10498883; (TS28, northern) PMID:9244355; 1 more
- Socs7: (TS28, northern) PMID:15494444
- Wdr36 (WD repeat domain 36): (TS28, knock-in reporter) PMID:24194600
- Slc16a7: (TS28, western) PMID:18385447
- Maml1: (TS23, RNA in situ)
- Amigo1: (TS28, knock-in reporter) PMID:24194600
- Epha2: (TS28, northern) PMID:8183555
- Pcnt: (TS28, RT-PCR) PMID:12466854; (TS28, northern) PMID:17084386; 1 more
- Robo1: (TS20, RT-PCR) PMID:16844427
- Slc43a3: (TS28, knock-in reporter) PMID:24194600; (TS28, northern) PMID:11704567
- Shmt1: (TS28, knock-in reporter) PMID:24194600
- Col4a4: (TS28, northern) PMID:8562707; (TS27, northern) PMID:8562707
- Qki: (TS27, northern) PMID:8589716; (TS28, northern) PMID:8589716; 3 more
- Pik3cb: (TS28, northern) PMID:11919689
- Msmo1: (TS23, RNA in situ) PMID:21267068
- Vps4a: (TS28, knock-in reporter) PMID:24194600
- Trim12c: (TS23, RNA in situ)
- Myo15b: (TS21, RNA in situ)
- Bnc2 (basonuclin zinc finger protein 2): (TS28, northern) PMID:15081112
- Peg10: (TS22, RT-PCR) PMID:20168089; (TS28, RT-PCR) PMID:15716091
- Ccr4: (TS28, RT-PCR)
- Dach1: (TS28, knock-in reporter) PMID:24194600; (TS28, RNase protection) PMID:10502110
- Mir151: (TS28, RT-PCR) PMID:17597072
- Lyar: (TS23, RT-PCR) PMID:20339383; (TS28, northern) PMID:8491376; 2 more
- Tbx2: (TS21, RNA in situ); (TS21, RNA in situ) PMID:19334288; 1 more
- Klf12 (Kruppel-like transcription factor 12): (TS23, RNA in situ)
- Zfp974: (TS23, RNA in situ)
- Irf4: (TS23, RNA in situ)
- Fads1: (TS28, knock-in reporter) PMID:24194600; (TS23, RNA in situ) PMID:21267068
- Fbxo43: (TS28, western) PMID:16456547; (TS28, RT-PCR) PMID:16456547
- Stra8: (TS24, RT-PCR) PMID:33929507; (TS28, RT-PCR) PMID:26742488; 24 more
- Txlna: (TS28, knock-in reporter) PMID:24194600
- Egr4 (early growth response 4): (TS23, RNA in situ); (TS28, knock-in reporter) PMID:24194600
- Slc9a6 (solute carrier family 9 (sodium/hydrogen exchanger), member 6): (TS28, RT-PCR)
- Zfp35: (TS23, RNA in situ)
- Prokr2: (TS22, RT-PCR) PMID:12617826; (TS22, RT-PCR) PMID:15533830; 7 more
- Usp3: (TS28, knock-in reporter) PMID:24194600
- Irs4: (TS28, RT-PCR) PMID:10067860; (TS21, RT-PCR) PMID:19864314
- Gne (glucosamine (UDP-N-acetyl)-2-epimerase/N-acetylmannosamine kinase): (TS28, RT-PCR) PMID:23266873; (TS28, northern) PMID:10103025
- Cfap68: (TS28, knock-in reporter) PMID:24194600
- Sox7: (TS28, RT-PCR)
- Cntrob: (TS28, RT-PCR) PMID:19117032
- Hprt1: (TS28, RT-PCR) PMID:12060068
- Fbln2: (TS21, RNA in situ) PMID:8850569; (TS20, RT-PCR) PMID:19864314
- Amigo3: (TS28, knock-in reporter) PMID:24194600; (TS28, RT-PCR) PMID:12629050
- Ccdc141: (TS28, knock-in reporter) PMID:24194600
- Cd14: (TS28, RT-PCR)
- Septin9: (TS28, RT-PCR) PMID:22575789; (TS28, northern) PMID:12039034; 1 more
- Pde4dip: (TS28, knock-in reporter) PMID:24194600
- Usp12: (TS28, knock-in reporter) PMID:24194600
- Sparc: (TS28, northern) PMID:3384223; (TS22, RNA in situ) PMID:11044607; 2 more
- Rack1: (TS23, RNA in situ)
- Mzf1: (TS23, RNA in situ)
- 6720475J19Rik: (TS23, RNA in situ) PMID:21267068
- Tox2: (TS28, RT-PCR) PMID:15496829
- Pptc7: (TS28, knock-in reporter) PMID:24194600
- Cyp2u1: (TS28, knock-in reporter) PMID:24194600; (TS28, RT-PCR) PMID:15752708
- Hormad1: (TS28, RT-PCR) PMID:21079677; (TS28, western) PMID:21079677; 1 more
- Foxc1: (TS28, northern) PMID:8798505; (TS28, RNase protection) PMID:9767123
- Efcab6: (TS28, knock-in reporter) PMID:24194600
- Abhd14a: (TS28, RT-PCR) PMID:14667578
- Syce1: (TS28, RT-PCR) PMID:15939374; (TS28, knock-in reporter) PMID:24194600
- Emc8: (TS28, knock-in reporter) PMID:24194600
- Defb47: (TS28, knock-in reporter) PMID:24194600
- Entpd1: (TS28, knock-in reporter) PMID:24194600
- Kifc5b: (TS28, RT-PCR) PMID:10775188; (TS28, northern) PMID:10775188
- Pdzk1: (TS27, RT-PCR) PMID:17567914; (TS28, RT-PCR) PMID:12652657
- Igf2bp1: (TS28, western) PMID:21576258; (TS22, immunohistochemistry) PMID:16049158; 4 more
- Nsd3: (TS28, knock-in reporter) PMID:24194600
- Magea10: (TS28, RT-PCR); (TS26, RT-PCR); 1 more
- Trim45: (TS23, RNA in situ)
- Slc35h1: (TS28, knock-in reporter) PMID:24194600
- Amacr: (TS23, RNA in situ)
- Magea4: (TS22, RT-PCR); (TS26, RT-PCR); 2 more
- B4galt5: (TS28, northern) PMID:11145975
- Utf1: (TS23, RNA in situ)
- Mettl22: (TS28, knock-in reporter) PMID:24194600
- Popdc1: (TS28, knock-in reporter) PMID:24194600
- Lcat: (TS28, RT-PCR) PMID:15939374
- Rexo4: (TS28, knock-in reporter) PMID:24194600
- Saxo5: (TS28, knock-in reporter) PMID:24194600
- Ica1 (islet cell autoantigen 1): (TS28, northern) PMID:8603775; (TS28, RT-PCR) PMID:8603775; 2 more
- Llgl1: (TS28, northern) PMID:8103190; (TS23, RNA in situ)
- Hipk4: (TS28, knock-in reporter) PMID:24194600
- Tie1: (TS28, northern) PMID:8395828
- Slc25a39: (TS23, RNA in situ) PMID:21267068
- Plekhg5: (TS28, northern) PMID:12799088
- Btbd3 (BTB domain containing 3): (TS28, knock-in reporter) PMID:24194600
- Rgs2: (TS23, RNA in situ); (TS28, RT-PCR)
- Mrpl48: (TS28, RT-PCR) PMID:32987154
- Ceacam2: (TS28, RT-PCR) PMID:11284729
- Gabra4: (TS28, RT-PCR)
- Nkx2-5: (TS28, RT-PCR) PMID:9895330
- Tmem184b: (TS28, knock-in reporter) PMID:24194600
- Cyp2c23: (TS28, knock-in reporter) PMID:24194600
- Cyp21a1: (TS28, RT-PCR) PMID:12745259; (TS28, RT-PCR) PMID:17890294; 4 more
- Gja4: (TS25, RT-PCR) PMID:15255617
- Bik (BCL2-interacting killer): (TS28, northern) PMID:9525867
- Sox30: (TS21, RT-PCR) PMID:10359848; (TS21, RT-PCR) PMID:29848638; 13 more
- Caprin1: (TS20, RNA in situ); (TS20, RNA in situ) PMID:19334288
- Etv6: (TS28, northern) PMID:9250681
- Alppl2: (TS28, RT-PCR) PMID:2133555; (TS28, RT-PCR) PMID:31289197
- Lifr: (TS28, northern) PMID:8621407; (TS28, knock-in reporter) PMID:24194600
- Kcnc2: (TS28, knock-in reporter) PMID:24194600
- Plagl1: (TS22, RT-PCR) PMID:20168089; (TS23, RNA in situ)
- Rhox6: (TS23, RNA in situ); (TS20, RNase protection) PMID:10864470
- Smarcd1: (TS23, RNA in situ); (TS20, RNA in situ)
- Wiz: (TS23, RNA in situ)
- 5830407P18Rik: (TS20, RNA in situ); (TS28, RNA in situ)
- Mfsd8: (TS28, knock-in reporter) PMID:24194600
- Hddc3: (TS28, knock-in reporter) PMID:24194600
- Susd6: (TS28, knock-in reporter) PMID:24194600
- Plekhf2: (TS23, RNA in situ)
- Rfx7: (TS28, knock-in reporter) PMID:24194600
- Clcc1: (TS28, knock-in reporter) PMID:24194600
- Mcrs1: (TS28, knock-in reporter) PMID:24194600
- Ssr1: (TS20, RNA in situ); (TS23, RNA in situ)
- Atp5f1b: (TS28, western) PMID:23889209
- Arhgef11: (TS28, knock-in reporter) PMID:24194600; (TS28, northern) PMID:12799088
- Ern1: (TS28, RT-PCR) PMID:11146108
- Adh5: (TS23, RT-PCR) PMID:33517883; (TS21, RT-PCR) PMID:33517883; 1 more
- Slc38a2: (TS28, RT-PCR) PMID:31570606
- Synj1: (TS28, RT-PCR) PMID:12466854; (TS28, knock-in reporter) PMID:24194600
- Nphp1: (TS21, RNA in situ); (TS28, knock-in reporter) PMID:24194600; 1 more
- Npr1: (TS23, RNA in situ) PMID:21267068
- Tbpl1: (TS28, RNase protection) PMID:12471023; (TS28, RT-PCR) PMID:16024815; 3 more
- Rnf14: (TS23, RNA in situ)
- Ndufab1: (TS23, RNA in situ) PMID:21267068
- Ntrk2 (neurotrophic tyrosine kinase, receptor, type 2): (TS27, western) PMID:10491653; (TS28, northern) PMID:2555172; 1 more
- Llgl2: (TS28, knock-in reporter) PMID:24194600
- Tbx15: (TS23, RNA in situ)
- Dscaml1: (TS28, northern) PMID:12051741
- Otub1 (OTU domain, ubiquitin aldehyde binding 1): (TS23, RNA in situ); (TS28, knock-in reporter) PMID:24194600
- Pelo: (TS23, RNA in situ)
- Fgfr3: (TS28, northern) PMID:8382556
- Ap1ar: (TS28, knock-in reporter) PMID:24194600
- Dnaaf6: (TS28, RT-PCR) PMID:24421334
- Tspan13 (tetraspanin 13): (TS23, RNA in situ)

Identifier: EMAPA:17972
Parent terms: is a gonad; is a organ; is a male reproductive gland or organ; part of male reproductive system
Child terms with annotated genes: mediastinum testis (3); rete testis (27); seminiferous cord (806); interstitium of the testis (307); tunica albuginea of testis (18); primary sex cord (928); developing vasculature of testis (56); vasculature of testis (26); seminiferous tubule (775); testis cortical region (7); testis medullary region (6); testis mesenchyme (48); testis epithelium (83)
